# RNA polymerase III type 2 promoter sequence-specific DNA binding

Organism: Bos taurus
Source: Gene Ontology annotations
Aspect: molecular function
Evidence codes: IEA electronic annotation

Binding to a sequence of DNA that is a part of a type 2 promoter that controls transcription by RNA polymerase III. Type 2 promoters consist of an A box and a B box downstream of the transcription start site within the sequence within the sequence of the mature RNA. Type 2 promoters are found in many tRNA genes as well as in other small RNAs.

Genes annotated directly (1):
- MTOR (mechanistic target of rapamycin kinase): enables, IEA

Identifier: GO:0001003
Parent terms: is a RNA polymerase III cis-regulatory region sequence-specific DNA binding
